transforming growth factor beta binding (GO:0050431)
Mus musculus, miEAA, GO Annotations indirect mature

microRNAs (43):
mmu-let-7b-5p, mmu-let-7e-5p, mmu-miR-1199-5p, mmu-miR-122-5p, mmu-miR-124-3p, mmu-miR-126a-5p, mmu-miR-134-5p, mmu-miR-140-5p, mmu-miR-149-5p, mmu-miR-15a-5p, mmu-miR-181a-5p, mmu-miR-196a-5p, mmu-miR-196b-5p, mmu-miR-201-5p, mmu-miR-21a-5p, mmu-miR-297a-5p, mmu-miR-29a-3p, mmu-miR-29b-3p, mmu-miR-301b-3p, mmu-miR-3069-3p, mmu-miR-3095-3p, mmu-miR-30e-5p, mmu-miR-324-3p, mmu-miR-340-5p, mmu-miR-34b-5p,
mmu-miR-370-3p, mmu-miR-378a-3p, mmu-miR-425-5p, mmu-miR-466d-5p, mmu-miR-466f-3p, mmu-miR-466i-5p, mmu-miR-466k, mmu-miR-466l-5p, mmu-miR-466q, mmu-miR-467f, mmu-miR-503-5p, mmu-miR-541-5p, mmu-miR-544-5p, mmu-miR-6365, mmu-miR-669c-3p, mmu-miR-7073-3p, mmu-miR-7b-5p, mmu-miR-9-5p
